Organism: Homo sapiens
Source: TFLink, small- and large-scale evidence

Targets (1):
- GSC (goosecoid homeobox)

Transcription factor: EVX1 (even-skipped homeobox 1)
